Set: Kashin-Beck Disease
Species: Homo sapiens
Database: Enrichr library DisGeNET
Set type: genes associated with a disease
Resource: https://www.disgenet.org

Genes (21):
ABI3BP ACAN C5 CD2AP CD46 CFD COL9A1 DIO2 GDF5 GPX1 GPX4 HLA-DRB1 HS6ST2 ITPR2 PIK3CA PIK3CB PIK3CD PIK3CG SELENOP SELENOS TXNRD2
